Organism: Homo sapiens
Source: DSigDB
Evidence: PubChem bioassay activity

Targets (7):
- CASP3 (caspase 3)
- ESR1 (estrogen receptor 1): Potency 23.7101 uM
- SENP6 (SUMO specific peptidase 6)
- SENP7 (SUMO specific peptidase 7)
- SENP8 (SUMO peptidase family member, NEDD8 specific)
- SMN2 (survival of motor neuron 2, centromeric): Potency 3.9811 uM
- TP53 (tumor protein p53): Potency 10.0 uM; Potency 12.5893 uM

Compound: anisindione
